Organism: Homo sapiens
Source: Human Phenotype Ontology gene annotations

Genes with this phenotype in their diseases (3):
- ZFPM2 (zinc finger protein, FOG family member 2): Congenital diaphragmatic hernia (ORPHA:2140, frequent)
- LONP1 (lon peptidase 1, mitochondrial): Congenital diaphragmatic hernia (ORPHA:2140, frequent)
- GATA6 (GATA binding protein 6): Congenital diaphragmatic hernia (ORPHA:2140, frequent)

Further genes annotated to more specific terms (2):
- HYLS1 (HYLS1 centriolar and ciliogenesis associated)
- EFEMP2 (EGF-like fibulin extracellular matrix protein 2)

Phenotype: Aplasia/Hypoplasia of the diaphragm
Absence or underdevelopment of the diaphragm.
Identifier: HP:0010315
Synonyms: Absent/small diaprhagm; Absent/underdeveloped diaprhagm
Parent terms: is a Abnormality of the diaphragm
Child terms with annotated genes: Agenesis of the diaphragm (1); Hypoplasia of the diaphragm (1)
